Organism: Homo sapiens
Source: miEAA, miRTarBase mature

microRNAs (49):
hsa-miR-3674 hsa-miR-92a-3p hsa-miR-942-3p hsa-miR-877-3p hsa-miR-4802-3p hsa-let-7a-2-3p hsa-miR-3153 hsa-miR-6733-5p hsa-miR-3157-3p hsa-miR-938 hsa-miR-4780 hsa-miR-522-3p hsa-miR-8065 hsa-miR-607 hsa-miR-5187-5p hsa-miR-615-3p hsa-miR-6886-3p hsa-miR-3688-3p hsa-miR-4694-3p hsa-miR-548aa hsa-miR-92b-3p hsa-miR-3671 hsa-miR-598-3p hsa-miR-6124 hsa-miR-548ap-3p
hsa-miR-6728-5p hsa-miR-3148 hsa-miR-193b-3p hsa-miR-30a-5p hsa-miR-493-5p hsa-miR-221-3p hsa-miR-105-5p hsa-miR-338-5p hsa-miR-135b-3p hsa-miR-494-3p hsa-miR-7853-5p hsa-miR-4496 hsa-let-7g-3p hsa-miR-708-3p hsa-miR-5681b hsa-miR-5584-5p hsa-miR-548t-3p hsa-miR-874-3p hsa-miR-224-3p hsa-miR-197-3p hsa-miR-203a-3p hsa-let-7c-3p hsa-miR-744-5p hsa-miR-6739-5p

microRNA set: NCL
